Organism: Homo sapiens
Source: Harmonizome
Sets of proteins targeted by drugs by data aggregation

QAF805: ADORA2B, ADORA3
MG-132: PSMB1, PSMB5, CFL1, PSMB2, ALDH1A1, EHMT2
CTS-21166: BACE1
FENPYROXYMATE: NFE2L2, AR
PENBUTOLOL SULFATE: ADRB1, ADRB2
DARAPLADIB: PLA2G7
ALPHA-CYPERMETHRIN: ALDH1A1
PHENYL ISATIN: ALDH1A1
EPHEDRINE: ADRA1A, ADRB2, DRD2
U73122: ALOX15, CBX1, ALDH1A1, CYP2D6, EHMT2
HALOBETASOL: ANXA1, NR3C1
LYSOZYME: THY1, PTPN6, BCL2
VILOBELIMAB: C5
4-ACRYLOYLPHENOL: ABAT, ALDH5A1
M4344: ATR
CW85319: AXIN2
FEVIPIPRANT: PTGDR2, PTGDR
BISMUTH: ALB
AMDINOCILLIN: AR
LGD-4033: AR
EDOXABAN: CES1, APOB, F10
CLASCOTERONE: AR
ESOMEPRAZOLE MAGNESIUM: ATP4B, ATP4A
PECTOLINARIGENIN: NFKB2, RELA, NFKB1, NPC1, RAB9A, ATAD5
CCPA: ADORA2B, ADORA1, ADORA3, ADORA2A
FR191413: BDKRB2
BUDIODARONE: CACNA2D2, SLC25A20, CALCA, XK, ADRB1, KCNH2
WS-917: ABCB1
BI-505: ICAM1, AXL
9-ANTHROIC ACID: CLCN1, ANO1, JUN, HSD17B10, CYP1A2
  An anthroic acid carrying the carboxy substituent at position 9. (Chemical Entities of Biological Interest Ontology, CHEBI_34507)

Collection: DGIdb Drug Targets 2026
